Gene list: MP0001545 abnormal hematopoietic system
Species: Mus musculus
Database: Enrichr library MGI Mammalian Phenotype Level 3
Set type: genes associated with a phenotype

Genes (267):
Abca1, Abcg5, Abl1, Ache, Adam10, Adam17, Adamts13, Add2, Adora2a, Ago2, Aire, Alox12, Ank1, Anxa2, Anxa7, Ap3b1, Ap3d1, Apex2, Aqp9, Arid1a, Arti1, Atg5, Atm, Bak1, Bcl11b,
Bcl2, Bcl2l1, Bloc1s4, Bloc1s5, Bloc1s6, Bmi1, Bnip3l, Btk, C3, C8b, Capn1, Casp3, Casp9, Cbx2, Ccna1, Ccne1, Ccr2, Cd247, Cd24a, Cd28, Cd59a, Cd59b, Cdk6, Cdkn1a, Cdkn2a,
Cebpa, Cftr, Chi3l1, Clec1b, Clic1, Ccr4, Coro1a, Crlf2, Csf1, Cx3cr1, Cxcl10, Cxcl12, Dgka, Dkc1, Dmtn, Dock7, Dtnbp1, Dtx1, Eef1e1, Eif2ak1, Elavl1, Entpd1, Ep400, Epas1, Esr1,
Ets1, Etv6, F2rl2, Fadd, Fads2, Faim, Fas, Fcer1g, Fech, Fermt3, Fga, Flg, Fgg, Fntb, Foxn1, Foxo1, Fpr2, Fyn, G6pdx, Gas6, Gata1, Gna12, Gna13, Gnaq, Gnaz,
Gp6, Gpx1, Gsn, Gucy1a1, Gucy1b1, H2-Aa, Hba, Hbb-b1, HEM6, Hip1, Hmox1, Hprt1, Hps1, Hps3, Hps4, Hps5, Hps6, Hr, Ifngr1, Igf2, Igh, Ikzf1, Il10, Il15ra, Il21r,
Il2rg, Il6st, Impdh1, Inpp5d, Itga2b, Itgb1, Itgb3, Itpkb, Jak2, Kcnn4, Kitl, Klf1, Klf13, Kmt2a, Lama2, Lat, Lcat, Lck, Lcp2, Lig1, Lmr18, Lmr7, Lyst, Mafg, Man2a1,
Map2k6, Matk, Mdm2, Mdm4, Mertk, Atr, Mmp9, Mt1, Myh9, Nckap1l, Nek1, Nfatc2, Nfe2, Nfe2l2, Nfkb2, Nfkbid, Nlrp3, Nos2, Nr1h2, Nr3c1, Tec, Nt5e, Ntan1, Oprm1, Orai1,
P2ry12, Perp, Pfkm, Piga, Pik3cb, Pik3cd, Pik3cg, Plcb2, Plek, Pnp, Polg, Pomc, Ppp1r15a, Prdm1, Prkaa1, Prkcq, Prkdc, Pten, Ptgir, Ptgs1, Ptgs2, Ptpn22, Ptpn9, Ptprc, Rab27a,
Rab27b, Rad50, Rag2, Rap1b, Rapgef2, Rasgrp2, Rnf128, Rnf8, rol, Rorc, Rplag, Runx1, Septin5, Serpind1, Sgms2, Spp1, Sigirr, Slc11a2, Slc35d3, Slc40a1, Slc4a1, Slc7a11, Slpi, Smad3, Smad4,
Socs3, Spi1, Spta1, Sptb, Srrt, St14, St3gal4, Stat3, Steap3, Stim1, Stk11, Stub1, Sult1e1, Tbxa2r, Tbxas1, Ticam1, Timd4, Tlx1, Tmem109, Tnfrsf9, Tnfsf14, Traf2, Treml1, Trp53, Trp73,
Tsc22d1, Tubb1, Twsg1, Tyk2, Uros, Vamp3, Vamp8, Vasp, Vdr, Vps13a, Vps33a, Vtn, Vwf, Was, Wt1, Zap70, Zfp36l2
